Gene set: MP_BLEPHARITIS
Species: Mus musculus
Database: MSigDB 2026.2.Mm, Mammalian Phenotype Ontology
Description: inflammation of the eyelids
Exact source: MP:0005251

Members (19):
- Foxp3 (forkhead box P3)
- Tmem79 (transmembrane protein 79)
- Snai2 (snail family zinc finger 2)
- Ppia (peptidylprolyl isomerase A)
- Chd7 (chromodomain helicase DNA binding protein 7)
- Traf3ip2 (TRAF3 interacting protein 2)
- Rad23b (RAD23 homolog B, nucleotide excision repair protein)
- Sod1 (superoxide dismutase 1, soluble)
- Awat2 (acyl-CoA wax alcohol acyltransferase 2)
- Kmt2e (lysine (K)-specific methyltransferase 2E)
- Ash1l (ASH1 like histone lysine methyltransferase)
- Scd2 (stearoyl-Coenzyme A desaturase 2)
- Eda (ectodysplasin-A)
- Orai1 (ORAI calcium release-activated calcium modulator 1)
- Sh3bp2 (SH3-domain binding protein 2)
- Foxn1 (forkhead box N1)
- Rock1 (Rho-associated coiled-coil containing protein kinase 1)
- Nfkbiz (nuclear factor of kappa light polypeptide gene enhancer in B cells inhibitor, zeta)
- Psip1 (PC4 and SFRS1 interacting protein 1)
